amphisome membrane
Rattus norvegicus, Gene Ontology annotations

Any membrane that is part of an amphisome.

Identifier: GO:1904930
Parent terms: is a autophagosome membrane; part of amphisome
Aspect: cellular component
Evidence codes: IEA electronic annotation; ISO sequence orthology

Genes annotated directly: located in, ISO (6):
- Chmp1b (charged multivesicular body protein 1B)
- Chmp2a (charged multivesicular body protein 2A)
- Chmp2b (charged multivesicular body protein 2B)
- Chmp4b (charged multivesicular body protein 4B)
- Chmp4c (charged multivesicular body protein 4C)
- Ube2m (ubiquitin-conjugating enzyme E2M)

Genes annotated directly: located in, IEA; ISO (5):
- Chmp3 (charged multivesicular body protein 3)
- Chmp7 (charged multivesicular body protein 7)
- Chmp6 (charged multivesicular body protein 6)
- Chmp5 (charged multivesicular body protein 5)
- Chmp1a (charged multivesicular body protein 1A)
